Bartter disease type 5
Mus musculus, Alliance of Genome Resources disease annotations

A Bartter disease that has material basis in mutation in the MAGED2 gene on chromosome Xp11.

Identifier: DOID:0110147
Synonyms: BARTS5; Bartter syndrome, type 5, antenatal, transient; MAGED2-RELATED CONDITION; transient antenatal Bartter syndrome-5
Parent terms: is a Bartter disease
Evidence codes: IEA electronic annotation

Associated genes (1):
- Maged2 (MAGE family member D2): implicated via orthology, IEA based on MAGED2 (Hsa)
